Organism: Homo sapiens
Source: Human Phenotype Ontology gene annotations

Genes with this phenotype in their diseases (1):
- AGXT (alanine--glyoxylate aminotransferase): primary hyperoxaluria type 1 (OMIM:259900, 2/2)

Phenotype: Elevated urinary glyoxylic acid level
The amount of glyoxylic acid in the urine, normalized for urine concentration, is above the upper limit of normal. The conjugate base of glyoxylic acid is known as glyoxylate.
Identifier: HP:6000702
Synonyms: Elevated urinary alpha-ketoacetic acid level; Elevated urinary glyoxylate level; Elevated urinary oxoacetic acid level
Parent terms: is a Elevated urinary monocarboxylic acid level
